Organism: Mus musculus
Source: Gene Ontology annotations
Aspect: biological process
Evidence codes: IEA electronic annotation; IMP mutant phenotype; ISO sequence orthology

Genes annotated directly (4):
- Chrnb2 (cholinergic receptor nicotinic beta 2 subunit): acts upstream of or within, IMP (positively regulates dopamine secretion) PMID:9428762
- Oprk1 (opioid receptor, kappa 1): involved in, ISO; IEA
- Pink1 (PTEN induced putative kinase 1): acts upstream of or within, IMP (positively regulates dopamine secretion) PMID:17563363
- Syt1 (synaptotagmin I): involved in, ISO; IEA

Genes annotated directly: involved in, ISO (6):
Cxcl12 Grm5 Htr6 Pcp4 Rtn4 Slc18a1

GO term: positive regulation of dopamine secretion
Any process that activates or increases the frequency, rate or extent of the regulated release of dopamine.
Identifier: GO:0033603
Synonyms: up regulation of dopamine secretion; up-regulation of dopamine secretion; upregulation of dopamine secretion
Parent terms: is a regulation of dopamine secretion; is a positive regulation of catecholamine secretion
Regulates: positively regulates dopamine secretion
